Compound: U-0521
Species: Homo sapiens
Database: Probes & Drugs

Targets (10):
- MAOB (monoamine oxidase B): biochemical pActivity 4.3
- MAOA (monoamine oxidase A): biochemical pActivity 4.3
- DBH (dopamine beta-hydroxylase): biochemical pActivity 4.3
- DDC (dopa decarboxylase): biochemical pActivity 4.3
- FFP: biochemical pActivity 4.0
- KDM4E (lysine demethylase 4E): biochemical pActivity 4.6
- COMT (catechol-O-methyltransferase): biochemical pActivity 5.22
- TH (tyrosine hydroxylase): biochemical pActivity 4.62
- GAA (alpha glucosidase): biochemical pActivity 5.15
- RECQL (RecQ like helicase): biochemical pActivity 5.15
